LINC00239 (Homo sapiens): relations recorded in curated interaction databases

LINC00239 interacts with KEAP1 (BioGRID) [PMID 36038548].